histone H3K14 acetyltransferase activity
Sus scrofa, Gene Ontology annotations

Catalysis of the reaction: acetyl-CoA + histone H3 L-lysine (position 14) = CoA + histone H3 N6-acetyl-L-lysine (position 14).

Identifier: GO:0036408
Synonyms: histone acetylase activity (H3-K14 specific); histone acetyltransferase activity (H3-K14 specific); histone H3-K14 acetyltransferase activity; histone lysine N-acetyltransferase activity (H3-K14 specific)
Parent terms: is a histone H3 acetyltransferase activity
Aspect: molecular function
Evidence codes: IEA electronic annotation

Genes annotated directly (2):
- GTF3C4 (general transcription factor IIIC subunit 4): enables, IEA
- KAT7 (lysine acetyltransferase 7): enables, IEA

Genes annotated directly: contributes to, IEA (5):
- ACRBP (acrosin binding protein)
- BRD1 (bromodomain containing 1)
- BRPF3 (bromodomain and PHD finger containing 3)
- JADE1 (jade family PHD finger 1)
- MEAF6 (MYST/Esa1 associated factor 6)
